Organism: Rattus norvegicus
Source: Rat Genome Database disease ontology annotations
Evidence codes: ISO sequence orthology

Genes annotated directly (1):
- Csf3r (colony stimulating factor 3 receptor): ISO PMID:23604229; ISO PMID:24081659

Disease: chronic neutrophilic leukemia
A chronic leukemia characterized by neutrophilic leukocytosis with no detectable Philadelphia chromosome or BCR/ABL fusion gene.
Identifier: DOID:0080187
Synonyms: chronic neutrophilic leukemias
Parent terms: is a myeloid neoplasm; is a chronic leukemia
